Kinase: ROR1 (ROR family WNT receptor 1)
Species: Homo sapiens
Database: KEA3, mentha library
Content: binding partners from mentha

Interacting proteins (23):
APP DUSP14 DUSP18 DUSP19 DUSP21 DUSP29 EGFR ERBB3 ILKAP MORC3 NGF PPM1B PPM1F PTPN6 PTPRR SERPINB13 SRC STYX TBC1D1 TBC1D4 TMEM17 TRIM21 WNT5A
